Organism: Homo sapiens
Source: miEAA, NPInter precursor

microRNAs (2):
hsa-mir-181d, hsa-mir-210

microRNA set: MGRN1
